WASH3P
Homo sapiens, miEAA, miRTarBase mature

microRNAs (4):
- hsa-miR-331-3p
- hsa-miR-149-5p
- hsa-miR-93-3p
- hsa-miR-183-5p
